# RESIGRATINIB

Organism: Homo sapiens
Source: Probes & Drugs

Targets (4):
- FGFR1 (fibroblast growth factor receptor 1): biochemical pActivity 8.42
- FGFR2 (fibroblast growth factor receptor 2): inhibitor; biochemical pActivity 7.0
- FGFR3 (fibroblast growth factor receptor 3): biochemical pActivity 8.03
- FGFR4 (fibroblast growth factor receptor 4): biochemical pActivity 7.62
